Transcription factor: ZNF532 (zinc finger protein 532)
Species: Homo sapiens
Database: TransmiR v3, ChIP-seq

Level 1: binding at a predicted promoter (4):
hsa-mir-12136, hsa-mir-4745, hsa-mir-5087, hsa-mir-5188
